# Apparent mineralocorticoid excess

Organism: Homo sapiens
Source: Enrichr library DisGeNET
Set type: genes associated with a disease
Resource: https://www.disgenet.org

Genes (10):
- CHST3 (carbohydrate sulfotransferase 3)
- NR3C2 (nuclear receptor subfamily 3 group C member 2)
- HSD11B2 (hydroxysteroid 11-beta dehydrogenase 2)
- HSD11B1 (hydroxysteroid 11-beta dehydrogenase 1)
- NR3C1 (nuclear receptor subfamily 3 group C member 1)
- REN (renin)
- CEBPA (CCAAT enhancer binding protein alpha)
- PRKAR1A (protein kinase cAMP-dependent type I regulatory subunit alpha)
- KNSTRN (kinetochore localized astrin (SPAG5) binding protein)
- RNU1-4 (RNA, U1 small nuclear 4)
